ANKRD11 (Homo sapiens): relations recorded in curated interaction databases

ANKRD11 interacts with ABHD11 (IntAct/BioGRID) [PMID 32296183]; AGR2 (IntAct/BioGRID) [PMID 32296183]; ANKRD33 (IntAct/BioGRID) [PMID 32296183]; APEX1 (BioGRID) [PMID 34079125]; ARID3A (IntAct/BioGRID) [PMID 32296183]; ARID5A (IntAct/BioGRID) [PMID 32296183]; ARRB2 (IntAct/BioGRID) [PMID 26496610]; BRCC3 (IntAct/BioGRID) [PMID 32296183]; C18orf54 (IntAct/BioGRID) [PMID 32296183]; C1QTNF2 (IntAct/BioGRID) [PMID 32296183]; CALCA (IntAct/BioGRID) [PMID 32296183]; CCDC196 (IntAct/BioGRID) [PMID 32296183]; CCHCR1 (IntAct/BioGRID) [PMID 32296183]; CCN3 (IntAct/BioGRID) [PMID 32296183]; CDC23 (IntAct/BioGRID) [PMID 32296183]; CDCA7L (IntAct/BioGRID) [PMID 24722188, 32296183]; CDK7 (BioGRID) [PMID 36042349]; CDR2L (IntAct/BioGRID) [PMID 32296183]; CENPA (BioGRID) [PMID 34079125]; CEP44 (IntAct/BioGRID) [PMID 24722188]; CFAP418 (IntAct) [PMID 36233334]; CFAP68 (IntAct/BioGRID) [PMID 32296183]; COG4 (IntAct/BioGRID) [PMID 32296183]; COIL (BioGRID) [PMID 34079125]; CSNK2A1 (IntAct/BioGRID) [PMID 32707033].
ANKRD11 interacts with CSNK2B (BioGRID) [PMID 35271311]; DDX23 (BioGRID) [PMID 34079125]; DEPTOR (IntAct/BioGRID) [PMID 32296183]; DHX40 (BioGRID) [PMID 34079125]; DNAJC17 (BioGRID) [PMID 33957083]; DNAJC8 (BioGRID) [PMID 33957083]; EGLN3 (BioGRID) [PMID 26972000]; ESR1 (IntAct/BioGRID) [PMID 31527615]; ESR2 (BioGRID) [PMID 29509190]; FAM136A (IntAct/BioGRID) [PMID 32296183]; FAM221B (IntAct/BioGRID) [PMID 32296183]; FOLR3 (IntAct/BioGRID) [PMID 32296183]; FTO (IntAct/BioGRID) [PMID 32296183]; GOLGA2 (IntAct/BioGRID) [PMID 24722188, 32296183, 34079125]; GOLGA6L9 (IntAct/BioGRID) [PMID 32296183]; GPRASP3 (IntAct/BioGRID) [PMID 32296183]; GPS2 (IntAct/BioGRID) [PMID 26186194, 28514442, 33961781]; GRIPAP1 (IntAct/BioGRID) [PMID 32296183]; H4C1 (BioGRID) [PMID 30804502]; H4C11 (BioGRID) [PMID 30804502]; H4C12 (BioGRID) [PMID 30804502]; H4C13 (BioGRID) [PMID 30804502]; H4C14 (BioGRID) [PMID 30804502]; H4C15 (BioGRID) [PMID 30804502]; H4C16 (BioGRID) [PMID 30804502].
ANKRD11 interacts with H4C2 (BioGRID) [PMID 30804502]; H4C3 (BioGRID) [PMID 30804502]; H4C4 (BioGRID) [PMID 30804502]; H4C5 (BioGRID) [PMID 30804502]; H4C6 (BioGRID) [PMID 30804502]; H4C8 (BioGRID) [PMID 30804502]; H4C9 (BioGRID) [PMID 30804502]; HAUS3 (IntAct/BioGRID) [PMID 32296183]; HDAC3 (BIND/IntAct/BioGRID/HPRD) [PMID 15184363, 23752268]; HDAC4 (HPRD) [PMID 15184363]; HDAC5 (HPRD) [PMID 15184363]; HECTD1 (BioGRID) [PMID 29511261]; HNRNPL (BioGRID) [PMID 28611215]; HOMEZ (BioGRID) [PMID 32296183]; HOOK2 (IntAct/BioGRID) [PMID 24722188, 32296183]; HRAS (BioGRID) [PMID 30655611]; IGFBP6 (IntAct/BioGRID) [PMID 32296183]; IKZF1 (IntAct/BioGRID) [PMID 24722188]; IQGAP1 (IntAct/BioGRID) [PMID 30021884]; ITGB3BP (IntAct/BioGRID) [PMID 32296183]; KANK2 (IntAct/BioGRID) [PMID 32296183]; KPNA3 (IntAct/BioGRID) [PMID 32296183]; KPNA6 (IntAct/BioGRID) [PMID 32296183]; KRT34 (IntAct/BioGRID) [PMID 32296183]; LZTS2 (IntAct/BioGRID) [PMID 24722188].
ANKRD11 interacts with MECOM (BioGRID) [PMID 23858473]; MKRN3 (IntAct/BioGRID) [PMID 24722188, 32296183]; MTFR1L (IntAct/BioGRID) [PMID 32296183]; MTUS2 (IntAct/BioGRID) [PMID 32296183]; MXRA8 (IntAct/BioGRID) [PMID 32296183]; MYF5 (IntAct/BioGRID) [PMID 32296183]; NAB2 (IntAct/BioGRID) [PMID 32296183]; NCOA1 (BIND/BioGRID) [PMID 15184363]; NCOA2 (BIND/BioGRID/HPRD) [PMID 15184363]; NCOA3 (BIND/BioGRID) [PMID 15184363]; NIFK (BioGRID) [PMID 34079125]; NOP56 (BioGRID) [PMID 34079125]; NOTO (IntAct/BioGRID) [PMID 32296183]; NPAS1 (BioGRID) [PMID 33961781]; NTAQ1 (IntAct/BioGRID) [PMID 32296183]; NUP43 (BioGRID) [PMID 37689310]; PDE4DIP (IntAct/BioGRID) [PMID 24722188]; PEA15 (BioGRID) [PMID 33961781]; PIH1D2 (IntAct/BioGRID) [PMID 32296183]; PLAGL2 (IntAct/BioGRID) [PMID 32296183]; POLR1G (BioGRID) [PMID 34079125]; PPARA (BioGRID) [PMID 32296183]; PTEN (BioGRID) [PMID 30631154]; RAC3 (HPRD) [PMID 15184363]; RACGAP1 (IntAct/BioGRID) [PMID 26496610].
ANKRD11 interacts with RCOR3 (IntAct/BioGRID) [PMID 32296183]; RINT1 (IntAct/BioGRID) [PMID 32296183]; RPH3AL (IntAct/BioGRID) [PMID 32296183]; RPL31 (BioGRID) [PMID 34079125]; RPS24 (BioGRID) [PMID 34079125]; RSPO4 (IntAct/BioGRID) [PMID 32296183]; RUBCN (IntAct/BioGRID) [PMID 32296183]; SERTAD3 (IntAct/BioGRID) [PMID 32296183]; SMC1A (BioGRID) [PMID 31010829]; SMC3 (BioGRID) [PMID 31010829]; SMC5 (IntAct) [PMID 36373674]; SNRNP35 (IntAct/BioGRID) [PMID 32296183]; SPANXN2 (IntAct/BioGRID) [PMID 32296183]; SPATA2 (IntAct/BioGRID) [PMID 32296183]; SPMIP5 (IntAct/BioGRID) [PMID 32296183]; SPRY1 (IntAct/BioGRID) [PMID 32296183]; SRC (HPRD) [PMID 15184363]; SRCAP (IntAct) [PMID 32296183]; SSRP1 (BioGRID) [PMID 35271311]; STAG2 (BioGRID) [PMID 31010829]; STMN3 (IntAct/BioGRID) [PMID 32296183]; STRA8 (IntAct/BioGRID) [PMID 32296183]; SYNCRIP (IntAct/BioGRID) [PMID 26496610]; SYTL3 (IntAct/BioGRID) [PMID 32296183]; TADA2B (IntAct/BioGRID) [PMID 32296183].
ANKRD11 interacts with TERF2IP (BioGRID) [PMID 34079125]; TFIP11 (IntAct/BioGRID) [PMID 24722188]; TIPARP (BioGRID) [PMID 35439318]; TLE5 (IntAct/BioGRID) [PMID 32296183]; TNIP2 (BioGRID) [PMID 27609421]; TNNI1 (IntAct/BioGRID) [PMID 32296183]; TOP3B (BioGRID) [PMID 35748872]; TRAF2 (IntAct/BioGRID) [PMID 24722188, 32296183]; TRIM25 (BioGRID) [PMID 29117863]; TRIM37 (IntAct/BioGRID) [PMID 24722188]; TRIM54 (IntAct/BioGRID) [PMID 32296183]; TSPOAP1 (BioGRID) [PMID 24722188]; TTC23L (IntAct/BioGRID) [PMID 32296183]; TXN (IntAct/BioGRID) [PMID 32296183]; UFC1 (IntAct/BioGRID) [PMID 32296183]; USH1G (IntAct/BioGRID) [PMID 32296183]; USP54 (IntAct/BioGRID) [PMID 32296183]; USP6 (BioGRID) [PMID 32296183]; UTP4 (BioGRID) [PMID 34079125]; VDR (IntAct/BioGRID) [PMID 32296183]; VHL (BioGRID) [PMID 35205757]; VIRMA (BioGRID) [PMID 29507755]; WDR5 (IntAct/BioGRID) [PMID 26496610]; YTHDC1 (BioGRID) [PMID 34048709]; YWHAG (IntAct/BioGRID) [PMID 36931259].
ANKRD11 interacts with YWHAH (IntAct/BioGRID) [PMID 36931259]; ZNF330 (BioGRID) [PMID 34079125]; ZNF426 (IntAct/BioGRID) [PMID 32296183]; ZNF552 (IntAct/BioGRID) [PMID 32296183]; ZNF655 (IntAct/BioGRID) [PMID 32296183]; ZNF688 (IntAct/BioGRID) [PMID 32296183]; ZNF785 (BioGRID) [PMID 32296183]; ZRANB1 (IntAct/BioGRID) [PMID 32296183, 35944360].
ANKRD11 is in a complex with HDAC3 (CORUM) [PMID 15184363].